Organism: Homo sapiens
Source: miEAA, GO Annotations indirect mature

microRNAs (13):
hsa-miR-362-3p, hsa-miR-218-5p, hsa-miR-424-5p, hsa-miR-1249-3p, hsa-miR-548c-3p, hsa-miR-8485, hsa-miR-561-3p, hsa-miR-4530, hsa-miR-500b-3p, hsa-miR-329-3p, hsa-miR-449b-3p, hsa-miR-4691-3p, hsa-miR-212-3p

microRNA set: neural plate axis specification (GO:0021997)
